Organism: Homo sapiens
Source: Enrichr library Rare Diseases GeneRIF ARCHS4 Predictions
Set type: genes associated with a disease
Resource: https://www.ncbi.nlm.nih.gov/gene/about-generif

Genes (200):
MAPKAPK2, FCER1G, THEMIS2, PTGS2, CTDSP1, CD4, LYN, CD14, PARP10, IL1RN, ARHGAP31, C5AR1, RAB7B, FOSL2, IRAK2, CD40, SOD2, PLAUR, CTSD, CEBPB, STXBP2, PPP1R18, CCR5, RAPGEF1, TNF,
LILRB2, HCK, C1QC, NFKB1, EHBP1L1, OASL, AOAH, SOCS3, SLC15A3, PSAP, HCLS1, SQOR, GRINA, RNF19B, LRP10, ADGRE2, METRNL, IL27, TAP1, CCR1, CYBA, TNFRSF1B, ADORA2A, EMILIN2, MVP,
RHOG, CXCL16, CSF1R, CYTH4, IL10RA, TMBIM1, SPHK1, IL4R, TRAF1, MGAT1, MX2, CLEC4E, PFKFB3, ABCD1, MAP2K3, LAMP1, TMEM127, GBP2, TCIRG1, BCL3, FTL, CTSS, LACTB, TBXAS1, CTSH,
CTSA, GPSM3, STK40, PIK3R5, LILRA6, ITGAX, FERMT3, LILRB1, GNAI2, ARRB2, FMNL1, CHST15, CTSB, LCP2, MOB3C, PLEKHO2, MSC, TNFAIP2, HELZ2, LILRB4, MYO9B, UNC93B1, SUSD6, NPL, IRF1,
IRF5, CCRL2, EFHD2, ADAM8, OSCAR, STAB1, FCGRT, TLR8, SLAMF7, STX11, PRKCD, CREG1, AMPD3, HLA-A, SLC2A6, GAA, TYROBP, AQP9, EHD1, AP5B1, PTAFR, GMIP, CHMP4B, NCF2, GRAMD1A,
GRN, IER3, TPP1, NUCB1, CXCL3, ACSL1, TNIP1, ICAM1, TLR2, RELB, SIGLEC1, SLC43A2, IL13RA1, TYMP, LAPTM5, ARHGAP27, NOD2, LILRB5, SPSB1, NFKB2, LGALS9, CD274, SIRPA, STAT6, TLR4,
LRRC25, DHX58, ZC3H12A, CD68, ELF4, TNFRSF1A, PIM3, CTSZ, TRIM25, HK3, TGFB1, C3AR1, APOBR, VAV1, DRAM1, GPR84, FURIN, NADK, CD163, ADA2, LITAF, NFKBIE, SPI1, CASP5, MMP19,
SBNO2, FGR, PLEKHO1, LILRB3, TNFRSF14, HLA-E, OGFR, SIGLEC9, C1QA, PILRA, IFI30, PIK3AP1, TICAM1, IFNGR2, TOM1, GPR132, GK, ELL, NINJ1, MAN2B1, ARAP1, SRC, FLVCR2, VASP, SECTM1

Gene set: Henoch-Schonlein purpura
